Organism: Homo sapiens
Source: ChEA3 tissue library, upper GI
Content: genes co-expressed with the factor in samples of this tissue

Co-expressed genes (300):
MIR1915HG MORC1 NPM1P24 BAD MTCO3P12 GOLGA2P9 SLC10A1 ZNF662 CXADRP3 IGSF22 ELOCP3 RP11-56H16.1 AC090960.1 TMEM214 RP11-347H15.5 AC007229.3 RP3-406A7.3 PTPRN2 TIMM8A CHIC2 FOXO1 C6orf163 AKAP11 IMMP1LP1 MORF4
RPS20P35 THOC2 RPL23AP74 RP11-353H3.1 KCNF1 SKA2 RP11-172F4.2 POLR3GL PNLIPRP2 PKNOX2 CDC42EP5 SRRM4 HDX NACA4P ZNF101 HAPLN4 RARA RP3-486D24.1 DECR1 RP11-574F21.3 RPL21P131 SRR EPHB2 TRAPPC2 TNFRSF19
MUSK SLC25A11 CCDC159 PLK4 KIF5C PADI4 NPAT FRMD5 CATSPERD TMEM187 RP11-401N16.2 CH17-125A10.1 RPS2P7 MBLAC2 SMARCE1P6 DACH1 PSPN MTND1P8 MTATP8P2 CNNM1 P2RY11 MOCS1 RP11-465N4.2 AC079834.1 FRAT1
RP11-536C10.1 RHOQP1 C11orf68 COA4 RASSF8 MAPK7 GPX7 TMEM86A STAU2 RAD51AP2 ADRA2C CDYL SRM CTC-550B14.1 FRG1 CCDC8 CELA3B GCLC UQCRBP1 CTD-2194F4.2 ZKSCAN2 UBE2F-SCLY TTBK1 PBX3 RPL13AP2
LIN54 SF3B5 METTL27 IGDCC4 ACTG1P14 LRRC17 CCNH STK33P1 SPON2 COPG2 ISLR CMC4 PTGES3L-AARSD1 TIRAP DHRS1 PIP4K2A RPL5P6 THOC5 USP16 RP11-254B13.4 TENT5A RP11-452D2.2 COMMD3 SFT2D3 LDB2
CTD-2550O8.7 GPR3 RP11-474D14.2 ZNF12 INAFM1 TMEM167A RP11-57C19.2 EFNA5 CLMP RPL7P32 GASK1B RPL27 RPL21P123 RPL31P11 PDE1A ZNF655 MEA1 TOB2 KCNMB3 FGD5 NFIA MTCO3P13 CEP112 OGG1 AC027612.6
MRPL17 OCIAD1 AZI2 RPL23AP7 RPL30 SC22CB-1E7.1 PTCD1 CDH11 HNRNPLL SELENOI YME1L1 LTBP4 RP11-722G7.1 DCLK2 GTF2IP7 RPL12P38 JAML ZNF91 FBXL7 NLRP3 FAM114A1 RP11-100N21.1 MTCO3P41 RP11-113D6.3 SPATS2L
GK2 RP1-203C2.4 RP11-20E23.1 MTATP6P23 ABCF2P2 OR9Q2 CTB-113I20.1 LELP1 RP11-748L13.2 RP11-1281K21.9 OR8S21P IGHV3-30-2 OR11K2P KLF8P1 CIP2A RTN4RL2 CSRNP3 MTCYBP27 RP11-104D21.1 RP11-463M16.5 RP4-771M4.2 AC009310.1 RP11-822E23.4 OR11I1P CTA-326K9.1
TMEM18 VIRMA AC007064.25 RP11-701P16.3 TSSK3 AC006499.2 OR4A6P TRBV25OR9-2 RP11-803B1.3 AC079987.2 COX6B1P7 RP11-14J16.1 ZNF713 OR4N5 SLC39A11 AC092421.1 IMPACT RP5-1024G6.9 RP11-197O8.1 CTB-31C7.3 RP11-702M1.2 CDY12P CDY13P RP11-1072N2.4 H2AC3P
MTND4LP21 SERF1AP1 RP11-472F19.1 AC006445.1 RP11-61K20.1 RP13-34L8.8 USP9YP33 RP11-54P19.1 RP11-294C11.10 CTD-2151A2.3 IGLCOR22-2 RP11-10A7.1 RP11-382N13.6 RP11-448N11.1 RP4-753D5.3 RP5-1025A1.2 PHB1P14 RP11-486O13.3 SLC25A15P1 GU182357.5 RP11-163O19.11 ISCA1P6 RCAN2 RP11-747E23.1 AC023274.6
VN1R68P RP11-598D12.5 RP11-2G1.2 KRTAP26-1 OR6N1 SLC9A3P1 CLUHP11 H2ACP1 OR4A42P RP11-359P14.3 RP4-608O15.4 AB019438.66 ABC8-43014700C16.1 ABC9-43961700F1.1 ABHD17AP7 ABHD17AP8 AC002486.3 AC004386.3 AC005042.1 AC005609.2 AC006328.1 AC006335.10 AC006335.6 AC006366.3 AC006499.9
AC006989.2 AC007064.29 AC007274.5 AC007322.3 AC007322.5 AC007742.3 AC007967.2 AC008622.1 AC008641.1 AC008984.5 AC009121.1 LINC03052 AC009892.2 AC010086.5 AC010141.1 AC010141.4 AC010141.8 AC010518.2 AC010518.3 AC011380.1 AC012005.2 AC012363.1 AC013269.5 AC016734.1 AC018902.1

Transcription factor: HIC1 (HIC ZBTB transcriptional repressor 1)
